# U4 snRNA 3'-end processing

Organism: Bos taurus
Source: Gene Ontology annotations
Aspect: biological process
Evidence codes: IBA biological aspect of ancestor

Any process involved in forming the mature 3' end of a U4 snRNA molecule.

Genes annotated directly: involved in, IBA (6):
EXOSC5 EXOSC4 EXOSC3 EXOSC9 EXOSC8 EXOSC2

Identifier: GO:0034475
Synonyms: U4 snRNA 3' end processing
Parent terms: is a snRNA 3'-end processing
